HP_ABNORMALITY_OF_THE_SHOULDER_GIRDLE_MUSCULATURE
Homo sapiens, MSigDB 2026.2.Hs, Human Phenotype Ontology

Abnormality of the shoulder girdle musculature. A structural or functional anomaly of the shoulder girdle, which which connects the upper limb to the axial skeleton via the sternoclavicular joint. [PMID:30725618]

Exact source: HP:0001435

Members (149):
- ABHD5 (abhydrolase domain containing 5, lysophosphatidic acid acyltransferase)
- ACTA1 (actin alpha 1, skeletal muscle)
- ALG14 (ALG14 UDP-N-acetylglucosaminyltransferase subunit)
- ALG2 (ALG2 alpha-1,3/1,6-mannosyltransferase)
- ALX1 (ALX homeobox 1)
- ALX3 (ALX homeobox 3)
- ANO5 (anoctamin 5)
- ANXA11 (annexin A11)
- ASH1L (ASH1 like histone lysine methyltransferase)
- ATP6V0A2 (ATPase H+ transporting V0 subunit a2)
- BAG3 (BAG cochaperone 3)
- BICD2 (BICD cargo adaptor 2)
- BIN1 (bridging integrator 1)
- BRAF (B-Raf proto-oncogene, serine/threonine kinase)
- C19orf12 (chromosome 19 open reading frame 12)
- CAPN3 (calpain 3)
- CCDC8 (coiled-coil domain containing 8 subunit of 3M complex)
- CFL2 (cofilin 2)
- COL12A1 (collagen type XII alpha 1 chain)
- COL13A1 (collagen type XIII alpha 1 chain)
- COL6A1 (collagen type VI alpha 1 chain)
- COL6A2 (collagen type VI alpha 2 chain)
- COL6A3 (collagen type VI alpha 3 chain)
- COLQ (collagen like tail subunit of asymmetric acetylcholinesterase)
- CRPPA (CDP-L-ribitol pyrophosphorylase A)
- CSGALNACT1 (chondroitin sulfate N-acetylgalactosaminyltransferase 1)
- CUL7 (cullin 7)
- DMD (dystrophin)
- DNA2 (DNA replication helicase/nuclease 2)
- DNAJB6 (DnaJ heat shock protein family (Hsp40) member B6)
- DNM1L (dynamin 1L)
- DNMT3B (DNA methyltransferase 3 beta)
- DPAGT1 (dolichyl-phosphate N-acetylglucosaminephosphotransferase 1)
- DSTYK (dual serine/threonine and tyrosine protein kinase)
- DUX4 (double homeobox 4)
- DUX4L1 (double homeobox 4 like 1 (pseudogene))
- DYSF (dysferlin)
- EBF3 (EBF transcription factor 3)
- EMD (emerin)
- EMILIN1 (elastin microfibril interfacer 1)
- EYA1 (EYA transcriptional coactivator and phosphatase 1)
- FBN1 (fibrillin 1)
- FHL1 (four and a half LIM domains 1)
- FILIP1 (filamin A interacting protein 1)
- FKRP (fukutin related protein)
- FKTN (fukutin)
- FLNA (filamin A)
- FLNB (filamin B)
- FLNC (filamin C)
- FRG1 (FSHD region gene 1)
- GALC (galactosylceramidase)
- GDAP1 (ganglioside induced differentiation associated protein 1)
- GDF11 (growth differentiation factor 11)
- GFPT1 (glutamine--fructose-6-phosphate transaminase 1)
- GMPPB (GDP-mannose pyrophosphorylase B)
- GNE (glucosamine (UDP-N-acetyl)-2-epimerase/N-acetylmannosamine kinase)
- GYG1 (glycogenin 1)
- HACD1 (3-hydroxyacyl-CoA dehydratase 1)
- HMGCS1 (3-hydroxy-3-methylglutaryl-CoA synthase 1)
- HNRNPDL (heterogeneous nuclear ribonucleoprotein D like)
- HSPB8 (heat shock protein family B (small) member 8)
- ITGA7 (integrin subunit alpha 7)
- ITPR1 (inositol 1,4,5-trisphosphate receptor type 1)
- JPH1 (junctophilin 1)
- KBTBD13 (kelch repeat and BTB domain containing 13)
- KCNJ2 (potassium inwardly rectifying channel subfamily J member 2)
- KLHL41 (kelch like family member 41)
- LAMB2 (laminin subunit beta 2)
- LGI4 (leucine rich repeat LGI family member 4)
- LMNA (lamin A/C)
- LRIF1 (ligand dependent nuclear receptor interacting factor 1)
- MAP3K20 (mitogen-activated protein kinase kinase kinase 20)
- MAP3K7 (mitogen-activated protein kinase kinase kinase 7)
- MATR3 (matrin 3)
- MT-TE (mitochondrially encoded tRNA glutamic acid)
- MUSK (muscle associated receptor tyrosine kinase)
- MYBPC1 (myosin binding protein C1)
- MYH2 (myosin heavy chain 2)
- MYH7 (myosin heavy chain 7)
- MYL2 (myosin light chain 2)
- MYMK (myomaker, myoblast fusion factor)
- MYMX (myomixer, myoblast fusion factor)
- MYOT (myotilin)
- MYPN (myopalladin)
- NEB (nebulin)
- NEFL (neurofilament light chain)
- OBSL1 (obscurin like cytoskeletal adaptor 1)
- OPA1 (OPA1 mitochondrial dynamin like GTPase)
- PAX1 (paired box 1)
- PAX3 (paired box 3)
- PLIN4 (perilipin 4)
- PLXND1 (plexin D1)
- PNPLA2 (patatin like domain 2, triacylglycerol lipase)
- POGLUT1 (protein O-glucosyltransferase 1)
- POLG (DNA polymerase gamma, catalytic subunit)
- POLG2 (DNA polymerase gamma 2, accessory subunit)
- POMT2 (protein O-mannosyltransferase 2)
- PPIB (peptidylprolyl isomerase B)
- PRR12 (proline rich 12)
- PSAP (prosaposin)
- PTPN11 (protein tyrosine phosphatase non-receptor type 11)
- PUS1 (pseudouridine synthase 1)
- PYROXD1 (pyridine nucleotide-disulphide oxidoreductase domain 1)
- RAF1 (Raf-1 proto-oncogene, serine/threonine kinase)
- RBM8A (RNA binding motif protein 8A)
- REV3L (REV3 like, DNA directed polymerase zeta catalytic subunit)
- RFC4 (replication factor C subunit 4)
- RRM1 (ribonucleotide reductase catalytic subunit M1)
- RRM2B (ribonucleotide reductase regulatory TP53 inducible subunit M2B)
- RYR1 (ryanodine receptor 1)
- RYR3 (ryanodine receptor 3)
- SALL4 (spalt like transcription factor 4)
- SCN4A (sodium voltage-gated channel alpha subunit 4)
- SELENON (selenoprotein N)
- SEPTIN9 (septin 9)
- SGCA (sarcoglycan alpha)
- SGCB (sarcoglycan beta)
- SGCD (sarcoglycan delta)
- SGCG (sarcoglycan gamma)
- SLC25A4 (solute carrier family 25 member 4)
- SMCHD1 (structural maintenance of chromosomes flexible hinge domain containing 1)
- SMN1 (survival of motor neuron 1, telomeric)
- SMN2 (survival of motor neuron 2, centromeric)
- SMPX (small muscle protein X-linked)
- SPEG (striated muscle enriched protein kinase)
- SPRED2 (sprouty related EVH1 domain containing 2)
- SPTLC1 (serine palmitoyltransferase long chain base subunit 1)
- SQSTM1 (sequestosome 1)
- SYNE1 (spectrin repeat containing nuclear envelope protein 1)
- SYNE2 (spectrin repeat containing nuclear envelope protein 2)
- TBX3 (T-box transcription factor 3)
- TBX5 (T-box transcription factor 5)
- TGFB3 (transforming growth factor beta 3)
- TK2 (thymidine kinase 2)
- TMEM43 (transmembrane protein 43)
- TNNT1 (troponin T1, slow skeletal type)
- TNPO3 (transportin 3)
- TOP3A (DNA topoisomerase III alpha)
- TPM2 (tropomyosin 2)
- TPM3 (tropomyosin 3)
- TRIM32 (tripartite motif containing 32)
- TRIO (trio Rho guanine nucleotide exchange factor)
- TRPS1 (transcriptional repressor GATA binding 1)
- TRPV4 (transient receptor potential cation channel subfamily V member 4)
- TTN (titin)
- TUBA4A (tubulin alpha 4a)
- TWNK (twinkle mtDNA helicase)
- VCP (valosin containing protein)
- VWA1 (von Willebrand factor A domain containing 1)
